# CTD-2010I16.1

Organism: Homo sapiens
Source: miEAA, NPInter mature

microRNAs (7):
- hsa-miR-129-2-3p
- hsa-miR-182-3p
- hsa-miR-1271-3p
- hsa-miR-4262
- hsa-miR-181b-3p
- hsa-miR-96-5p
- hsa-miR-129-5p
